Organism: Saccharomyces cerevisiae S288C
Source: Saccharomyces Genome Database phenotype annotations

Genes whose perturbation gives this phenotype (1):
- HMT1 (protein-arginine omega-N methyltransferase HMT1): overexpression, classical genetics, increased methylation of Npl3p PMID:32637492

Further genes annotated to more specific terms (3):
- GLC7 (type 1 serine/threonine-protein phosphatase catalytic subunit GLC7)
- NAT3 (peptide alpha-N-acetyltransferase complex B subunit NAT3)
- RAD6 (E2 ubiquitin-conjugating protein RAD6)

Phenotype: protein/peptide modification: increased duration
The covalent modification of a specified protein.
Child terms with annotated genes: protein/peptide modification: increased duration (hydroxyurea) (1); protein/peptide modification: increased duration (phleomycin) (1); protein/peptide modification: increased duration (bleomycin) (1); protein/peptide modification: increased duration (methyl methanesulfonate) (1)
